TG(20:1(11Z)/18:2(9Z,12Z)/20:4(8Z,11Z,14Z,17Z))
Homo sapiens, Harmonizome dataset HMDB Metabolites of Enzymes

Link: http://www.hmdb.ca/metabolites/HMDB50599
Set type: metabolite
Association: protein-metabolite associations by manual literature curation
Measurement: association by literature curation

Genes (34):
- APOA1 (apolipoprotein A1)
- APOA4 (apolipoprotein A4)
- APOA5 (apolipoprotein A5)
- APOB (apolipoprotein B)
- APOC3 (apolipoprotein C3)
- APOE (apolipoprotein E)
- CD36 (CD36 molecule (CD36 blood group))
- CEL (carboxyl ester lipase)
- CES1 (carboxylesterase 1)
- CETP (cholesteryl ester transfer protein)
- CPT1A (carnitine palmitoyltransferase 1A)
- CPT1B (carnitine palmitoyltransferase 1B)
- CPT2 (carnitine palmitoyltransferase 2)
- DGAT1 (diacylglycerol O-acyltransferase 1)
- DGAT2 (diacylglycerol O-acyltransferase 2)
- LIPA (lipase A, lysosomal acid type)
- LIPC (lipase C, hepatic type)
- LIPE (lipase E, hormone sensitive type)
- LIPF (lipase F, gastric type)
- LIPG (lipase G, endothelial type)
- LPL (lipoprotein lipase)
- MGLL (monoglyceride lipase)
- MOGAT1 (monoacylglycerol O-acyltransferase 1)
- MOGAT2 (monoacylglycerol O-acyltransferase 2)
- MOGAT3 (monoacylglycerol O-acyltransferase 3)
- MTTP (microsomal triglyceride transfer protein)
- P4HB (prolyl 4-hydroxylase subunit beta)
- PLB1 (phospholipase B1)
- PNLIP (pancreatic lipase)
- PNLIPRP1 (pancreatic lipase related protein 1)
- PNLIPRP2 (pancreatic lipase related protein 2 (gene/pseudogene))
- PNPLA3 (patatin like domain 3, 1-acylglycerol-3-phosphate O-acyltransferase)
- PNPLA4 (patatin like domain 4, phospholipase and triacylglycerol lipase)
- SLC27A1 (solute carrier family 27 member 1)
